GO term: humoral immune response
Species: Macaca mulatta
Database: Gene Ontology annotations
Description: An immune response mediated through a body fluid.
Identifier: GO:0006959
Parent terms: is a immune response
Child terms with annotated genes: humoral immune response mediated by circulating immunoglobulin (12); complement activation (46); antimicrobial humoral response (128)
Aspect: biological process
Evidence codes: IBA biological aspect of ancestor; IEA electronic annotation; ISS sequence or structural similarity

Genes annotated directly (3):
- AIRE (autoimmune regulator): involved in, IBA; IEA
- drb1: involved in, ISS
- TNFRSF21 (TNF receptor superfamily member 21): involved in, IBA; IEA

Genes annotated directly: involved in, IBA (14):
IFNA10, IFNA13, IFNB1, IFNG, IFNK, JCHAIN, LOC106995851, LOC694631, LOC709755, LOC710487, LOC710568, LOC710751, LOC711329, TRAF3IP2

Genes annotated directly: involved in, IEA (5):
TFE3 FOXJ1 GPR183 ALOX5 TFEB

Further genes annotated to more specific terms (169):
A0A1D5QG97, A0A1D5QQV7, A0A5F7ZAL9, A0A5F7ZH18, A0A5F7ZNN1, A0A5F8A603, A0A5F8AD54, A0A5F8ADS5, ALLC, ANG, AZU1, BPIFA1, C1QB, C1QC, C1R, C1S, C2, C3, C4B, C5, C6, C7, C8A, C8B, C8G,
C9, CAMP, CCL1, CCL11, CCL13, CCL14, CCL15, CCL16, CCL18, CCL19, CCL2, CCL21, CCL22, CCL23, CCL25, CCL26, CCL27, CCL28, CCL3, CCL4L1, CCL5, CCL7, CCL8, CD81, CFB,
CFD, CFH, CFHR5, CFI, CFP, COLEC10, COLEC11, CR1, CR2, CTSG, CX3CL1, CXCL13, CXCL14, CXCL6, CXCL8, DAO, DEFA1, DEFA4, DEFA6, DEFB1, DEFB118, DEFB127, DEFB4, ELANE, F2,
F2RL1, F7HL06, FAM3A, FAU, FCN2, FCN3, FGB, GAPDH, GNLY, GZMK, H2BC10, H2BC11, H2BC12, H2BC14, H2BC15, H2BC17, H2BC18, H2BC26, H2BC5, H2BC9, H9H2V9, H9H4Y2, HRG, IL36RN, KLK5,
KRT1, LOC100423131, LOC100423954, LOC100426537, LOC100430627, LOC107000809, LOC114670430, LOC114673087, LOC574310, LOC701715, LOC701946, LOC711810, LOC712306, LOC712405, LOC713067, LOC713135, LOC714001, LOC714514, LOC716890, LOC721200, LOC723314, LPO, LTF, MAMU-E, MASP1,
MASP2, MBL1, MBL2, MUC7, P60031, P60032, P82319, P82320, PF4, PF4V1, PGLYRP1, PGLYRP3, PGLYRP4, PI3, PLA2G1B, PLA2G6, PPBP, RARRES2, REG1A, REG1B, REG3G, RNASE4, RNASE6, RNASE7, RTD1A,
RTD1B, RTD1C, S100A12, S100A9, SFTPA1, SFTPD, SLPI, SPAG11B, TF, WFDC10A, WFDC10B, WFDC11, WFDC12, WFDC13, WFDC2, WFDC5, WFDC9, XCL1, ZP3
